GO term: L-leucine binding
Species: Xenopus laevis
Database: Gene Ontology annotations
Description: Binding to L-leucine, 2-amino-4-methylpentanoic acid.
Identifier: GO:0070728
Parent terms: is a amino acid binding; is a carboxylic acid binding; is a cation binding
Aspect: molecular function
Evidence codes: ISS sequence or structural similarity

Genes annotated directly (1):
- sesn1.L (sestrin 1 L homeolog): enables, ISS
